# hypogonadotropic hypogonadism 23 with or without anosmia

Organism: Homo sapiens
Source: GenCC gene-disease validity submissions

Genes (1):
- LHB (luteinizing hormone subunit beta): moderate (autosomal recessive, Ambry Genetics); strong (autosomal recessive, Labcorp Genetics (formerly Invitae)) PMID:1727547 PMID:15569941; strong (autosomal recessive, PanelApp Australia)

Identifier: MONDO:0009223
